Organism: Sus scrofa
Source: Gene Ontology annotations
Aspect: biological process
Evidence codes: IBA biological aspect of ancestor; IEA electronic annotation

Genes annotated directly (6):
- HTR2A (5-hydroxytryptamine receptor 2A): involved in, IBA; IEA
- HTR2B (5-hydroxytryptamine receptor 2B): involved in, IBA; IEA
- PLCB3 (phospholipase C beta 3): involved in, IEA
- GNAQ (G protein subunit alpha q): involved in, IEA
- HTR2C (5-hydroxytryptamine receptor 2C): involved in, IBA; IEA
- HTR1B (5-hydroxytryptamine receptor 1B): involved in, IEA

GO term: phospholipase C-activating serotonin receptor signaling pathway
A phospholipase C-activating receptor G protein-coupled receptor signaling pathway initiated by serotonin binding to its receptor on the surface of a target cell, and ending with the regulation of a downstream cellular process, e.g. transcription.
Identifier: GO:0007208
Parent terms: is a phospholipase C-activating G protein-coupled receptor signaling pathway; is a G protein-coupled serotonin receptor signaling pathway
